Disease: Parkinsonian-pyramidal syndrome
Species: Homo sapiens
Database: Orphanet rare diseases and associated genes
Description: Parkinsonian-pyramidal syndrome is a rare, genetic, neurological disorder characterized by the association of both parkinsonian (i.e. bradykinesia, rigidity and/or rest tremor) and pyramidal (i.e. increased reflexes, extensor plantar reflexes, pyramidal weakness or spasticity) manifestations, which vary according to the underlying associated disease (e.g. neurodegenerative disease, inborn errors of metabolism).
Identifier: ORPHA:171695
Parent terms: is a Rare parkinsonian syndrome due to genetic neurodegenerative disease; is a Rare parkinsonian syndrome due to neurodegenerative disease

Associated genes (2):
- FBXO7 (F-box protein 7): disease-causing germline mutation(s), PMID:19038853
- SNCA (synuclein alpha): disease-causing germline mutation(s), PMID:23526723
